Phenotype: chemical compound accumulation: decreased (sulfite)
Species: Saccharomyces cerevisiae S288C
Database: Saccharomyces Genome Database phenotype annotations
Parent terms: is a chemical compound accumulation: decreased

Genes whose perturbation gives this phenotype (2):
- FZF1 (Fzf1p): unspecified, classical genetics PMID:10870099
- SSU1 (Ssu1p): overexpression, classical genetics PMID:10870099
